# Welander Distal Myopathy

Organism: Homo sapiens
Source: Harmonizome dataset DisGeNET Gene-Disease Associations
Set type: disease
Association: gene-disease associations curated from genetic association studies
Measurement: genetic association by data aggregation from genome-wide association and other genetic association studies

Genes (8):
C2orf42 DYSF MYH7 PSMG3 SMN2 SQSTM1 TIA1 TTN

Link: https://www.disgenet.org/browser/0/1/0/C2931290
